GMP synthase activity
Homo sapiens, Gene Ontology annotations

Catalysis of the reaction: ATP + XMP + NH4+ = AMP + diphosphate + GMP + 2H+.

Identifier: GO:0003921
Parent terms: is a ligase activity, forming carbon-nitrogen bonds; part of GMP synthase (glutamine-hydrolyzing) activity
Aspect: molecular function
Evidence codes: IBA biological aspect of ancestor; IDA direct assay; IEA electronic annotation; TAS traceable author statement

Genes annotated directly (1):
- GMPS (guanosine monophosphate synthase): enables, IDA PMID:8081953; TAS PMID:8089153; IEA; IBA
